Gene list: DIPHENIDOL
Species: Homo sapiens
Database: Harmonizome dataset DGIdb Drug Targets 2026
Link: https://dgidb.org/results?searchType=drug&searchTerms=DIPHENIDOL
Set type: drug
Association: protein-drug associations by data aggregation and curation
Measurement: association by data aggregation

Genes (7):
TAS2R13, TAS2R20, CHRM2, CHRM3, CHRM1, CHRM4, CYP2D6
